Gene list: esophageal cancer cell
Species: Homo sapiens
Database: Harmonizome dataset TISSUES Text-mining Tissue Protein Expression Evidence Scores
Description: Tumor cell or cancer cell of the esophagus. (BRENDA Tissue and Enzyme Source Ontology, BTO_0001577)
Set type: tissue
Association: protein-tissue associations from automated text-mining of biomedical literature
Measurement: association by text-mining

Genes (624):
NAA10, HACD4, DELEC1, CCND1, RAPGEFL1, GPR158, ECRG4, RBMS3, MIR203A, FAM135B, COXFA4L3, TMPRSS11A, STOML2, MIR25, AKT1, LRATD2, TP53, MAP1LC3C, PTGS2, ZIK1, MIR21, POLR1H, CDH1, ZSCAN18, DIRAS1,
CDC25B, BAGE3, RARB, S100A14, FSCN1, SYF2, RSRC2, FBXL19, EGFR, LY6K, DENND2D, THSD1, MTOR, LYPD3, MIR145, RSPO4, WRAP53, CTNND2, CDKN1A, RIOX2, DSC2, ARHGEF4, CASP3, LDOC1, CDK4,
CKS2, KRT4, STAT3, GML, MMP2, PLCE1, LOXL2, CCDC88A, TSPYL5, NDUFAF2, ID1, RASSF10, SETD1B, YAP1, BAX, CACNA2D3, CDKN2A, S100A4, ASH1L, FHIT, PTEN, SMARCD2, CASP9, TSPYL4, PLK1,
DNMT3B, YES1, CDK6, FSCN3, ECT2, CSNK1A1, REPS2, SMYD2, RACK1, FSCN2, CIAO1, PRDX1, NPRL2, PDGFRL, RAB37, BIRC5, RPL6, WIF1, RAD51D, NKX2-8, CCNB1, LTO1, BMI1, RRM2B, MIR100,
MIR214, ERBB2, PLCD1, CCN1, ADAM29, CCNG2, AKIP1, KLF5, CENPF, MMP26, COX6C, RAD51, UPRT, RPN2, CDH13, PHF8, SHROOM2, FGF4, MARCHF8, UBE2M, SSBP2, MED23, SPRR3, ITGA3, E2F5,
MDM2, SKIL, CAPZA1, SERBP1, MMP14, EIF5A2, DACT2, ERP44, MAP3K3, MCRS1, GLI1, MMP21, CCN4, TTN, RBBP6, EZH2, EHD2, FABP5, STK11, MYEOV, SKP1, UMPS, IVL, PPP2R1B, NDRG2,
ERO1A, CHEK1, CCT5, MIR98, PCDH17, KRT13, NRDC, TSGA10, IGF2BP3, CDK2, ITGB4, RNF8, STOM, ABCG2, MMP9, EMP3, ERCC1, PDPN, MAD2L1P1, TP53INP1, SKP2, PIK3CA, PARP1, PPP1R3A, PDPK1,
HAUS3, SOX6, HUS1, CCAR2, RUNX3, MT1M, SPINT2, HRAS, FLOT1, ELP1, HAS3, IRF2, LRP1B, DUSP6, UBE2L3, HSPB2, FRAT1, SART3, SLC52A3, TNFAIP8, BIRC6, PARD3, UCHL1, BIRC2, RETREG1,
RABAC1, PCNA, SMO, MAD2L1, BUB1B, GPX7, PDCD4, TNFSF10, IGFBP3, ANXA5, EZR, MET, SLC39A6, IGF1R, MACC1, WNT2, ATF3, ZFP42, H2AX, WDHD1, MADD, PBX2, PSMD10, HPSE, FERMT2,
PYM1, TRAF6, S1PR2, SFRP2, CHRNA3, CDH2, CBR3, TNK2, DIABLO, BIRC3, ONECUT3, MCM6, TFAP2B, SUB1, PFKL, DNTT, PRKCI, GSK3B, TRIB1, CTHRC1, MTDH, GGCT, PTTG1, UPK1A, MAPK3,
RRAS2, TTK, RAB25, POU3F3, GOLPH3, FGF19, HSP90AA1, DOCK8, SPRY4, CASP8, TPM4, RIPK3, RIPK1, CDCP1, SGTA, ZEB2, TMEFF2, GDI2, KPNA2, ZMYND10, CTSV, BCL2, TYMS, EIF2AK2, FOSL1,
ANXA1, MIR15B, KAT2B, MT1E, MIR133B, MIR10A, DVL3, MT1G, SEMA3B, SHANK2, MIR183, STC2, TP63, ATG7, JUN, BCL2L1, PKP1, HIF1A, GPR39, MIR27B, NOXO1, SLC31A1, RB1, NFIL3, BNIP3L,
LTBP3, CLDN6, CCN2, SLC12A6, ZHX2, CTNNB1, S1PR5, TPX2, LTBP2, CASP6, TWIST1, ANKK1, CALR, PYCARD, CD44, BECN1, PROX1, BHLHE40, MIR192, PTK6, DNMT1, MIR10B, ABCC5, NUPR1, CTTN,
ITGA6, NEFH, RAN, MAP4, CTBP2, DPYD, MYC, TNFAIP6, SULF1, CRNN, STAT1, DNMT3A, ATF4, ATG5, DIRAS3, CTCFL, VEGFC, RPS6KB1, SHH, DSC3, CDK11A, ALOX15, RASSF1, MAPK1, FLOT2,
XIAP, XAF1, KDM4C, DCAF1, KDM4B, VPS35L, HELZ, TNRC6C, GCAT, CFAP251, MIR185, DGCR8, DROSHA, AFAP1, NOX5, SCGB1D1, CDX2, PEBP1, CAPNS1, RNGTT, RBM38, PTGER4, CXCL3, BNC2, FNBP1,
SUSD2, HNF4A, SOD2, ME3, SLC44A3, ADO, MDC1, SRSF1, ARF1, FBXO32, CHFR, ARHGAP5, TFRC, HOXA13, ATP12A, ATP4A, SPINK7, CCNA1, AURKA, SIAE, MTA1, GRB7, RALB, DICER1, ATP5F1B,
CYBRD1, MAP1LC3B, CLPP, TFPI2, AXL, ANO1, TNFRSF12A, CAPN10, DECR1, SIX1, CDC5L, YY1, AKAP12, INHBA, AURKB, CAV1, OPN3, GAST, HMX2, RRM1, GADD45B, RGS22, ASCL2, LEP, TDG,
ETV1, SFN, SPHK1, PCCA, JAK2, NDN, C19orf48P, CDKN1B, TYRO3, TIMP3, LEPR, NCR1, GADD45A, CCDC110, CDK1, MMP7, MT3, NOTCH1, CMKLR1, HABP4, SMAD4, HOOK2, HSPA8, PTPN21, CCNL2,
BTG1, BMP6, PINX1, RARRES2, WNT9B, ADAMTS16, VEGFA, MECOM, RET, FRAT2, KLF10, TENM2, PDE4DIP, KIF22, HOXC5, WNT3, NKD2, HDAC10, CCND2, PCLAF, HBD, FGF7, KRT6B, LTBP4, WNT10A,
WNT7B, KRAS, LAP3, CXCL2, FGFR2, HOXC9, EPC2, ID4, SCGB3A1, MTUS1, FGF8, CSN2, FRK, TOP2A, DDIT3, HBB, WNT8A, NR1H4, S1PR3, HOXC4, HNRNPL, OSR2, SURF1, FASLG, FBN2,
BEST1, CUL1, SMAD3, GPX2, CD24, THBS2, ALDH1A1, SOX17, RELN, FGF2, DMBT1, ATP2A1, HOXB9, RELA, TCL1A, PPP1R1B, C1QBP, SREBF1, MIRLET7C, ADAMTS9, PTGDR, GSTM2, ATOH1, WNT8B, CTAG2,
KRT5, ERBB3, CYP2C9, FZD5, CCL20, WNT5B, TBX1, HOXC6, HOXD10, FOXH1, HPGDS, SP1, LAMC2, HOXC8, MIRLET7B, GSTA4, SOX18, IGHV3-30, FTCD, ETV4, MCM7, FZD7, FGFR1, LGR5, PRSS3,
FOS, FGF6, GATA5, METAP2, MAPK7, CRABP1, PCK2, GJB2, WNT5A, CITED2, TNFRSF18, CCNE2, ATM, GZMA, KLRK1, ZIC2, HDGF, S1PR1, KRT14, PCK1, EIF5A, CXCL9, ADIPOR2, ULK1, LATS2,
PSMB10, MAGEC1, SLC11A2, CSTA, RAP1B, PTPRD, CASP7, MUC4, HYAL2, FOXC1, NCSTN, ITGA4, WNT6, GADD45G, HOPX, PTPN1, MTSS1, HOXA2, CELSR3, ADORA2A, EPCAM, RALA, NEO1, TNFRSF25, MSN,
KRT8, ADIPOR1, MTAP, SYNE1, GSTM3, WNT2B, ATRX, KLF4, PPARG, EPHA3, NGFR, FBP1, NDUFB9, MSH3, CEACAM5, SULT2B1, MYCL, RAC3, MIR223, NOTCH3, SNAI2, PCDH11Y, PIN1, PGAM2
